Organism: Caenorhabditis elegans
Source: Alliance of Genome Resources disease annotations
Evidence codes: IEA electronic annotation

Associated genes (1):
- tpa-1 (Protein kinase C-like 1): implicated via orthology, IEA based on PRKCD (Hsa)

Disease: autoimmune lymphoproliferative syndrome type 3
An autoimmune lymphoproliferative syndrome that has material basis in homozygous mutation in the PRKCD gene on chromosome 3p21.
Identifier: DOID:0110119
Synonyms: ALPS3; autoimmune lymphoproliferative syndrome type III; AUTOIMMUNE LYMPHOPROLIFERATIVE SYNDROME, TYPE III CAUSED BY MUTATION IN PRKCD; PRKCD-RELATED CONDITION
Parent terms: is a autosomal recessive disease; is a common variable immunodeficiency; is a autoimmune lymphoproliferative syndrome
